Short transient receptor potential channel 4 (TRPC4)
Therapeutic Target Database, clinical trial target

Gene: TRPC4
Synonyms: hTrp4; hTrp-4; TrpC4; Trp-related protein 4
Class: Transient receptor potential catioin channel
Function: Form a receptor-activated non-selective calcium permeant cation channel. Acts as a cell-cell contact-dependent endothelial calcium entry channel. Probably operated by a phosphatidylinositol second messenger system activated by receptor tyrosine kinases or G-protein coupled receptors. Mediates cation entry, with an enhanced permeability to barium over calcium. May also be activated by intracellular calcium store depletion.

Drugs by highest clinical status
Phase 2: BI 1358894
Investigative: ML204 (blocker (channel blocker)); (-)-englerin A (agonist); 2-APB (blocker (channel blocker))
